Disease: Autosomal Recessive Congenital Ichthyosis 12
Species: Homo sapiens
Database: Rat Genome Database disease ontology annotations
Identifier: DOID:9001703
Synonyms: ARCI12
Parent terms: is a autosomal recessive congenital ichthyosis
Evidence codes: IAGP association of genotype and phenotype

Genes annotated directly (1):
- CASP14 (caspase 14): IAGP from OMIM; IAGP from ClinVar PMID:25741868
